microRNA set: GO0007603 phototransduction visible light
Species: Mus musculus
Database: miEAA, miRWalk GO mature

microRNAs (3):
- mmu-miR-324-3p
- mmu-miR-708-5p
- mmu-miR-7b-5p
